Organism: Homo sapiens
Source: Harmonizome dataset GO Biological Process Annotations 2015
Set type: biological process

Genes (104):
- APOD (apolipoprotein D)
- TGFB1 (transforming growth factor beta 1)
- MAPK7 (mitogen-activated protein kinase 7)
- THRA (thyroid hormone receptor alpha)
- PPM1B (protein phosphatase, Mg2+/Mn2+ dependent 1B)
- LYPLAL1 (lysophospholipase like 1)
- NUP153 (nucleoporin 153)
- MXI1 (MAX interactor 1, dimerization protein)
- PPM1A (protein phosphatase, Mg2+/Mn2+ dependent 1A)
- NFKBIE (NFKB inhibitor epsilon)
- INPP5K (inositol polyphosphate-5-phosphatase K)
- GDI1 (GDP dissociation inhibitor 1)
- PKIA (cAMP-dependent protein kinase inhibitor alpha)
- ITGB1BP1 (integrin subunit beta 1 binding protein 1)
- IL10 (interleukin 10)
- CDK5 (cyclin dependent kinase 5)
- PKD1 (polycystin 1, transient receptor potential channel interacting)
- BMP7 (bone morphogenetic protein 7)
- CD300A (CD300a molecule)
- TXN (thioredoxin)
- AXIN2 (axin 2)
- MAPT (microtubule associated protein tau)
- EPO (erythropoietin)
- CD36 (CD36 molecule (CD36 blood group))
- SOX4 (SRY-box transcription factor 4)
- GAS6 (growth arrest specific 6)
- MDFI (MyoD family inhibitor)
- PKIG (cAMP-dependent protein kinase inhibitor gamma)
- DACT3 (dishevelled binding antagonist of beta catenin 3)
- NOS1 (nitric oxide synthase 1)
- ACAA2 (acetyl-CoA acyltransferase 2)
- SLC35F6 (solute carrier family 35 member F6)
- TRIM15 (tripartite motif containing 15)
- CRYAB (crystallin alpha B)
- SP100 (SP100 nuclear body protein)
- CCDC22 (CCC complex scaffolding subunit CCDC22)
- FOXF1 (forkhead box F1)
- ANGPT1 (angiopoietin 1)
- GOPC (golgi associated PDZ and coiled-coil motif containing)
- MDFIC (MyoD family inhibitor domain containing)
- LITAF (lipopolysaccharide induced TNF factor)
- SUFU (SUFU negative regulator of hedgehog signaling)
- PDE2A (phosphodiesterase 2A)
- NLRP3 (NLR family pyrin domain containing 3)
- FZD1 (frizzled class receptor 1)
- FCRL5 (Fc receptor like 5)
- TPR (translocated promoter region, nuclear basket protein)
- DAB2IP (DAB2 interacting protein)
- IER3 (immediate early response 3)
- SAR1A (secretion associated Ras related GTPase 1A)
- MTOR (mechanistic target of rapamycin kinase)
- PLN (phospholamban)
- DYRK2 (dual specificity tyrosine phosphorylation regulated kinase 2)
- TACC3 (transforming acidic coiled-coil containing protein 3)
- RANGAP1 (Ran GTPase activating protein 1)
- FAM89B (family with sequence similarity 89 member B)
- GSK3B (glycogen synthase kinase 3 beta)
- VPS35 (VPS35 retromer complex component)
- ADIPOQ (adiponectin, C1Q and collagen domain containing)
- RABGEF1 (RAB guanine nucleotide exchange factor 1)
- NFKBIL1 (NFKB inhibitor like 1)
- PKD2 (polycystin 2, transient receptor potential cation channel)
- USP17L2 (ubiquitin specific peptidase 17 like family member 2)
- WWTR1 (WW domain containing transcription regulator 1)
- MAP1B (microtubule associated protein 1B)
- CABP1 (calcium binding protein 1)
- NF1 (neurofibromin 1)
- PSMD10 (proteasome 26S subunit, non-ATPase 10)
- HMOX1 (heme oxygenase 1)
- NFKBIA (NFKB inhibitor alpha)
- FKBP1B (FKBP prolyl isomerase 1B)
- PKDCC (protein kinase domain containing, cytoplasmic)
- SNX12 (sorting nexin 12)
- EMD (emerin)
- UACA (uveal autoantigen with coiled-coil domains and ankyrin repeats)
- CSK (C-terminal Src kinase)
- APC2 (APC regulator of Wnt signaling pathway 2)
- LRRK2 (leucine rich repeat kinase 2)
- FAF1 (Fas associated factor 1)
- CYLD (CYLD lysine 63 deubiquitinase)
- SLC25A5 (solute carrier family 25 member 5)
- SFRP5 (secreted frizzled related protein 5)
- KCNE1 (potassium voltage-gated channel subfamily E regulatory subunit 1)
- PBLD (phenazine biosynthesis like protein domain containing)
- BST2 (bone marrow stromal cell antigen 2)
- C1QTNF3 (C1q and TNF related 3)
- LYPLA1 (lysophospholipase 1)
- FBXW11 (F-box and WD repeat domain containing 11)
- SNX3 (sorting nexin 3)
- SNAI2 (snail family transcriptional repressor 2)
- RAB23 (RAB23, member RAS oncogene family)
- BARD1 (BRCA1 associated RING domain 1)
- CHP1 (calcineurin like EF-hand protein 1)
- DMTN (dematin actin binding protein)
- TONSL (tonsoku like, DNA repair protein)
- PARK7 (Parkinsonism associated deglycase)
- MPV17L (MPV17 mitochondrial inner membrane protein like)
- FKBP1A (FKBP prolyl isomerase 1A)
- TBC1D10C (TBC1 domain family member 10C)
- G3BP2 (G3BP stress granule assembly factor 2)
- SRI (sorcin)
- PARP10 (poly(ADP-ribose) polymerase family member 10)
- INSIG1 (insulin induced gene 1)
- BCL2 (BCL2 apoptosis regulator)

Gene list: negative regulation of intracellular transport
Any process that stops, prevents, or reduces the frequency, rate or extent of the directed movement of substances within cells. (Gene Ontology, GO_0032387)
Link: http://amigo.geneontology.org/amigo/term/GO:0032387
